REM1 (Homo sapiens): relations recorded in curated interaction databases

REM1 interacts with BUD23 (BioGRID) [PMID 22939629]; CACNB1 (HPRD) [PMID 14623965]; CACNB2 (HPRD) [PMID 14623965]; CACNB4 (HPRD) [PMID 14623965]; RNF123 (BioGRID) [PMID 29676528]; SULT1A3 (BioGRID) [PMID 22939629]; SULT1A4 (BioGRID) [PMID 22939629]; YWHAE (BioGRID/HPRD) [PMID 10441394]; YWHAH (BioGRID/HPRD) [PMID 10441394]; YWHAQ (BioGRID/HPRD) [PMID 10441394]; YWHAZ (BioGRID/HPRD) [PMID 10441394].